# annular pancreas

Organism: Mus musculus
Source: Mouse Genome Informatics, Mammalian Phenotype annotations of single-gene genotypes

an abnormal ring or collar of pancreatic tissue that encircles the duodenum

Genes whose perturbation gives this phenotype (3):
- Shh (sonic hedgehog signaling molecule): Shh<tm1Amc>/Shh<tm1Amc> PMID:10821773
- Ihh (Indian hedgehog): Ihh<tm1Amc>/Ihh<tm1Amc> PMID:10821773
- Gdf1 (growth differentiation factor 1): Gdf1<tm1Sjl>/Gdf1<tm1Sjl> PMID:10700179

Identifier: MP:0006261
Parent terms: is a abnormal pancreas morphology
